Organism: Homo sapiens
Source: Enrichr library PFOCR Pathways 2023
Set type: genes read from a pathway figure of a published paper
Resource: https://pfocr.wikipathways.org/

Genes (12):
- CAT (catalase)
- CS (citrate synthase)
- GRB2 (growth factor receptor bound protein 2)
- HRAS (HRas proto-oncogene, GTPase)
- IRS1 (insulin receptor substrate 1)
- MAPK1 (mitogen-activated protein kinase 1)
- MAPK14 (mitogen-activated protein kinase 14)
- PPARA (peroxisome proliferator activated receptor alpha)
- PPARG (peroxisome proliferator activated receptor gamma)
- PTGIS (prostaglandin I2 synthase)
- PTGS2 (prostaglandin-endoperoxide synthase 2)
- XIAP (X-linked inhibitor of apoptosis)

Gene list: PMC3331761 F4a
Study: PMC3331761
